Night Sweats
Homo sapiens, Harmonizome dataset DisGeNET Gene-Phenotype Associations

Link: https://www.disgenet.org/browser/0/1/0/C0028081
Set type: phenotype
Association: gene-phenotype associations curated from genetic association studies
Measurement: genetic association by data aggregation from genome-wide association and other genetic association studies

Genes (17):
- BCL2 (BCL2 apoptosis regulator)
- ESR1 (estrogen receptor 1)
- BCL6 (BCL6 transcription repressor)
- STAT6 (signal transducer and activator of transcription 6)
- IFNGR1 (interferon gamma receptor 1)
- HLA-DRB1 (major histocompatibility complex, class II, DR beta 1)
- SOCS3 (suppressor of cytokine signaling 3)
- ESR2 (estrogen receptor 2)
- IGH (immunoglobulin heavy locus)
- SLC25A13 (solute carrier family 25 member 13)
- SDHD (succinate dehydrogenase complex subunit D)
- TH (tyrosine hydroxylase)
- TACR3 (tachykinin receptor 3)
- CYP19A1 (cytochrome P450 family 19 subfamily A member 1)
- MT1E (metallothionein 1E)
- NAB2 (NGFI-A binding protein 2)
- BCR (BCR activator of RhoGEF and GTPase)
